GOBP_REGULATION_OF_MITOCHONDRIAL_ELECTRON_TRANSPORT_NADH_TO_UBIQUINONE
Mus musculus, MSigDB 2026.2.Mm, GO biological process

regulation of mitochondrial electron transport, NADH to ubiquinone

Exact source: GO:1902956

Members (6):
- Dnajc15 (DnaJ heat shock protein family (Hsp40) member C15)
- Fmc1 (formation of mitochondrial complex V assembly factor 1)
- Iscu (iron-sulfur cluster assembly enzyme)
- Ndufa4l2
- Park7 (Parkinson disease (autosomal recessive, early onset) 7)
- Pink1 (PTEN induced putative kinase 1)
